MR1 (Homo sapiens): relations recorded in curated interaction databases

MR1 interacts with A4GNT (BioGRID) [PMID 33961781]; ADAM30 (BioGRID) [PMID 33961781]; APOM (BioGRID) [PMID 33961781]; ASIC4 (BioGRID) [PMID 33961781]; B2M (IntAct/DIP) [PMID 23051753]; BRICD5 (BioGRID) [PMID 33961781]; BTNL2 (BioGRID) [PMID 33961781]; BTNL8 (BioGRID) [PMID 26186194, 33961781]; CA14 (BioGRID) [PMID 33961781]; CD1A (BioGRID) [PMID 33961781]; CD1B (BioGRID) [PMID 26186194, 33961781]; CDS2 (IntAct/BioGRID) [PMID 32296183]; CEACAM21 (BioGRID) [PMID 33961781]; CLEC2B (BioGRID) [PMID 33961781]; CLEC4E (BioGRID) [PMID 33961781]; CST11 (BioGRID) [PMID 33961781]; CXCL9 (IntAct/BioGRID) [PMID 32296183]; DDX39A (BioGRID) [PMID 32393512]; DHFR2 (BioGRID) [PMID 33961781]; DNAJB9 (BioGRID) [PMID 33961781]; DNASE1L1 (BioGRID) [PMID 33961781]; ECEL1 (BioGRID) [PMID 33961781]; EMP3 (IntAct/BioGRID) [PMID 32296183]; ERMP1 (IntAct/BioGRID) [PMID 32296183]; FATE1 (IntAct/BioGRID) [PMID 25416956, 32296183].
MR1 interacts with GALNT15 (IntAct/BioGRID) [PMID 32296183]; GPIHBP1 (BioGRID) [PMID 33961781]; HFE (BioGRID) [PMID 33961781]; HLA-B (BioGRID) [PMID 33961781]; HLA-C (BioGRID) [PMID 26186194, 33961781]; HLA-DRB1 (BioGRID) [PMID 33961781]; HLA-E (IntAct/BioGRID) [PMID 26186194, 28514442, 33961781]; HLA-G (BioGRID) [PMID 33961781]; IDS (BioGRID) [PMID 33961781]; IFNLR1 (BioGRID) [PMID 33961781]; IL17RC (IntAct/BioGRID) [PMID 28514442, 33961781]; ITM2B (BioGRID) [PMID 26186194]; KLRC1 (BioGRID) [PMID 33961781]; KLRC2 (BioGRID) [PMID 33961781]; LY86 (BioGRID) [PMID 33961781]; MPPE1 (IntAct/BioGRID) [PMID 28514442, 33961781]; NDST2 (BioGRID) [PMID 33961781]; NHLRC3 (BioGRID) [PMID 33961781]; NINJ2 (IntAct/BioGRID) [PMID 32296183]; PON2 (BioGRID) [PMID 26186194, 33961781]; PRG2 (BioGRID) [PMID 33961781]; RIGI (BioGRID) [PMID 32513696]; SFTPC (BioGRID) [PMID 33961781]; SIAE (BioGRID) [PMID 26186194]; SOST (IntAct/BioGRID) [PMID 22206666].
MR1 interacts with ST14 (BioGRID) [PMID 33961781]; ST8SIA4 (IntAct/BioGRID) [PMID 28514442, 33961781]; ST8SIA5 (BioGRID) [PMID 33961781]; TAF1 (BIND) [PMID 12808131]; TCTN2 (IntAct/BioGRID) [PMID 28514442, 33961781]; TGOLN2 (BioGRID) [PMID 35696571]; TMEM106A (BioGRID) [PMID 33961781]; TMEM30A (IntAct/BioGRID) [PMID 26186194, 28514442, 33961781]; TMPRSS11B (IntAct/BioGRID) [PMID 28514442, 33961781]; UGT1A7 (BioGRID) [PMID 33961781]; VEGFD (BioGRID) [PMID 33961781]; ZACN (IntAct/BioGRID) [PMID 26186194, 28514442, 33961781].